# dTTP

Organism: Homo sapiens
Source: Harmonizome dataset MW Enzyme Metabolite Associations
Set type: metabolite
Association: protein-metabolite associations from low-throughput or high-throughput metabolomics studies
Measurement: association by data aggregation

Genes (7):
ENPP1, ENTPD8, NME1, NME1-NME2, NME2, NME4, NME6

Link: https://www.kegg.jp/entry/C00459
